Organism: Homo sapiens
Source: TFLink, small- and large-scale evidence (part 4 of 4)

Targets, continued:
PTPA, VPS36, ZNF770, USP12, TLCD2, GSE1, BNIP3L, SLX4IP, CRIP3, RAD23A, SERINC3, GOLPH3, BACH2, PSPH, ERMP1, EIF4ENIF1, ZNF519, DPF2, PDIA2, PTPN22, GPR108, SEMA3D, APEX1, QTMAN, RASSF4,
MCC, PDX1, SON, LBX1, EFNB3, SMIM13, ZBED6, METTL25B, LAS1L, ODF2L, ZNF256, LARS2, MYBL2, PDE11A, INSYN2A, NOVA2, ZKSCAN8, RIC1, DENND5A, ZNF793, ATP6V1E2, C17orf113, DEPTOR, NHP2, SPRY4,
AP5S1, ERO1B, CAMK2N1, TMEM158, ZNF671, PPIC, GDF15, TP53INP1, BEX2, TRAPPC10, SPI1, PFN4, KLRG2, SMARCC2, SENP5, ZMAT3, DAXX, APOBEC3D, MBOAT2, TMEM141, DSCC1, COL5A1, TANGO6, RBM11, IGLV3-10,
CFAP46, NOSIP, CRELD2, PDSS1, YKT6, TDP1, ZNF675, GRHL2, NDUFA5, DNAJB12, HMGN2, RRP7A, ATAD3B, EXOC3L4, REX1BD, IQCE, RADX, PCCB, ARSD, FOXA1, ALDH5A1, SLCO2B1, LAMTOR1, CAPZA1, RHEBL1,
HS1BP3, UVRAG, H2BC9, FDX1, CPD, SAXO2, METTL27, MMP15, ETV7, ZNF426, ZNF530, TMBIM6, TMEM145, RRP15, SNRPG, CAMSAP1, C1QTNF2, ZNF713, GMCL1, R3HDM4, DNAI4, SEPTIN2, TMEM132A, DMTF1, DNAJC21,
SLC27A2, NOL11, MBLAC2, ZNF638, TEKT1, APEH, SLTM, FRMPD1, BST2, CEBPA, MOGAT1, PTGES3L, TK2, DYNC1LI1, PROS1, PRKCB, PRIM2, SCAMP1, TRAPPC9, RBIS, ZC3H11D, DSP, ZSCAN22, ME1, SLC25A35,
CCNE2, PTPRD, OTX1, CDC50A, UQCC1, GHR, PLEKHG3, RPL22L1, AATF, LRR1, CD40, APBA1, LOC730098, ZNF488, GLG1, THUMPD3, LPAR1, KLHL5, DAP, CD46, CDC42BPA, ECHDC3, SPDYC, FAM171A1, N4BP2L1,
CCDC148, RPS7, AZI2, RNF225, AIDA, DHRS4, COQ9, ETV1, AFAP1L1, SERPINB5, CMAS, EOGT, NUDC, TIGD6, MCM5, G6PC3, PELI1, PARN, TUBB4B, SCAMP4, FZD4, PIP4K2C, CCDC144NL, ATP7B, SRSF6,
AHCTF1, BCCIP, ARHGAP1, CAND1, GABARAPL2, ANLN, CDC25C, GJB6, PPP1R13B, FN1, ADAMTSL5, STIMATE, RSF1, CDHR4, BMP6, DNAJB4, INSIG1, SNRPD2, PCBP1, PC, TMEM95, MED10, ENSA, PPP1R9B, PPP2R5A,
TAF8, POPDC3, LIMK2, TMEM61, SOX2, MRM3, ZNF81, DELE1, HMGB1, SPATA1, GOLM1, DOCK6, MAK16, TMEM135, POLR1C, MEI1, CTU1, APBB3, DUSP7, ABCB1, PGBD1, EMC10, DEAF1, MRPS16, SDE2,
DLGAP3, MAP7D1, NTN3, PPP1R16B, VAMP3, HRH3, GLO1, KIF15, XPOT, LEO1, YTHDC2, C1orf159, UBE2N, NKX2-8, PSMB3, ETFB, IRAK1BP1, SLC25A11, NSUN5, ENO4, CTDSP1, UQCR10, NDUFV1, RB1, CCDC157,
NFKBIE, ZNF37A, ULBP1, CLK1, SOX13, ALG2, STARD6, IL4R, RAB25, PMS1, DNALI1, RNF208, OSCAR, FBN3, THAP8, LTB4R, ZC3H6, PLEKHM2, NAT14, HEATR1, DTNA, PTPN1, NABP1, MED17, EHMT2,
CCDC78, ADAMTS7, RELL1, RCAN3, HNRNPA2B1, RPS25, CCNE1, PAFAH2, ZNF557, RNPS1, CHIC2, PRICKLE3, FMO5, SCYL3, CCT2, TRIM71, SNX6, PIM3, SF3B1, PDHA1, TBCC, RDH10, B3GALNT2, RPIA, KIF26B,
NDUFV2, CBX8, KCNS2, MT1A, GJB3, ELF1, LYSMD1, GLRX, NTAN1, OBP2B, ZMYND12, RHOBTB3, TBC1D24, CLPB, AGTPBP1, RSRC2, PLPPR2, SMPD2, TBX1, PARD6A, C1orf50, EMID1, CTF1, TTC27, AP5B1,
ATR, ABCE1, ALLC, USP25, RBM14, PGD, CORO1C, ITGA9, SNX16, C12orf71, RNASEL, SPPL2B, MFSD11, JUNB, YIPF5, GATAD1, PIR, POLR3H, C3orf86P, S100A11, ZNF773, TRIAP1, RFC1, CAVIN1, VPS52,
FBXO4, FAM81A, FIMP1, FBXL4, SYMPK, CCDC191, SEMA6A, CDIP1, NBPF12, SOX14, PITHD1, B2M, CFAP61, DDA1, TET1, CEP44, GOT2, GP6, TIMM22, SLC12A7, NGFR, MORC2, SPATA2L, LAMA5, IMMP1L,
ENKUR, DNAI1, LRRC28, MKI67, LMTK3, MYLK, PRKAR2B, C5orf63, GZF1, CCNYL1, SOCS1, EIF4EBP2, CCDC85C, ATL2, CRTC3, TEDC2, C4orf46, PAK1IP1, PLXNB2, SLC7A7, MRPL30, ETFDH, LCK, LRRC74B, PPP1R3G,
PTK2B, CMC1, EPPK1, TBC1D9B, NFATC3, HSPA14, ACTR3, SPART, PLA2G4B, NPL, VDR, DUSP23, NUP205, ASH1L, ACKR2, GALNT1, CIAO2B, ZNF529, DYRK2, LAPTM4A, TMED2, SLC3A2, BTG4, COX15, IL17RA,
SCGB2B2, TOMM7, SP140L, PPP1R3D, ARHGEF10L, PAXBP1, TKT, IGFL4, POM121C, TMEM127, POMP, MAPKAPK2, ZNF564, HDIP1, DVL3, ATAD5, HILPDA, HYDIN, SUDS3, LSM6, USP27X, TP53BP2, ABHD13, ACACA, CDS1,
XIAP, ABHD1, P4HB, MAT2A, HIPK2, AKAP5, WDR12, BNIP3, ZNF239, CLSTN3, PDCD11, OGDHL, SLC51B, PHYH, ITGA4, DDB2, SKIC8, FBXL9P, ERICH6B, PXMP2, HEATR6, DRC4, CCDC42, TCF3, ELK1,
AMIGO2, H1-0, TBC1D22A, PAQR9, ZNF354A, ANKRD45, B9D2, PARD3, CISH, TIRAP, NUDCD2, MPND, B3GALT4, RCHY1, CNDP2, PCDH1, SURF2, CEP78, PALM, MINDY2, P2RX6, NOL4L, ALG3, MAPKAPK3, LIG1,
ATP1A3, MRTFA, MLH1, BPGM, RFPL2, KIRREL2, SEMA4D, SMPDL3B, BTD, MRPL24, HAGHL, BTBD9, GLYATL2, ZNF641, ARMH1, CTDNEP1, MDH2, CBR4, THAP5, MPHOSPH8, VLDLR, HPCAL4, RTL5, NUDT17, SGO1,
FEM1B, PRRT2, FMR1, TCP11L2, KCTD3, PURB, CTU2, MEX3D, ATG16L2, DENND6B, TICAM1, CTTN, BCLAF1, TMEM33, MEPE, PIK3R3, SLC15A4, ZNF34, ATP5PD, RYK, RRAS, SNX17, KANTR, RRN3, ZNF283,
RARS2, BAG3, TMEM160, FHDC1, RTL8B, GLYATL1, POLR2B, NEK1, NBPF11, CAP1, RNF115, EIF4E1B, ENDOG, CTR9, ZNF284, CDKN3, SLC66A1, GYS1, RNF11, OTUD7B, N4BP2L2, DUSP1, ZFHX4, TMC8, RHOT1,
ZNF717, ANKRD63, RPSA, CACTIN, SLC35F3, ZNF592, ILDR1, LSS, GPR180, KRABD3, ATXN7L3B, ZNF680, ENY2, REPS1, LGI2, NMUR1, POLR2K, DCTPP1, CALR3, FZD1, PCDH7, MKNK1, SNRPN, APLF, PAGE2,
NME3, COIL, MTIF2, CBX1, SPC24, SPATA33, ZFYVE21, AGBL3, GTF3C4, SLC4A7, ADISSP, DOLPP1, PRKDC, ALAD, MGAT3, RFLNA, DPYSL4, C2CD2L, UBE2D3, MTNR1B, GFER, PRELP, HPS4, PDAP1, APBB1,
TOGARAM2, PRSS51, DDX50, DHDH, RPS6KC1, MS4A13, ZFAND4, SDR42E1, PCID2, RASGEF1B, RERE, SLC1A5, APOO, PTGER1, ACOX1, TRAPPC3, TRIM52, ZNF571, DKKL1, ETAA1, SACM1L, ARSJ, PTMA, FOXJ1, DIS3,
PSMD3, DTYMK, GVQW3, ZC3H14, RPS28, TSPAN17, AFDN, CDYL2, ZNF182, ANKRD13D, METTL5, TIPIN, RASSF1, PARD6B, ENOX1, INPP5K, KIF2C, HUS1, COMMD5, RABEP1, POFUT3, REN, UTRN, CDKL5, COMMD6,
WDR6, RASGRF1, MOB1A, FTCDNL1, SART1, CES2, PARP4, KLK6, KRTCAP3, SLC35F2, ZFY, SLX9, HINT3, TIPE1, PHAF1, IL12B, HP1BP3, PATJ, NELFCD, WNT3A, ISM1, TMEM14C, TRAPPC13, ZNF749, ZNF48,
PHGDH, MYPOP, EI24, E2F2, VPS29, MROH6, PRKCZ, RNF24, CARF, EBF1, BROX, LDHAL6B, MACROD1, KRTAP10-4, HNF4G, CCDC82, SIL1, ESRRA, NHSL1, EBF4, TTC12, E2F7, TLNRD1, SYAP1, MAPK8,
FAM50A, C9orf85, HNRNPA3, ZNF517, GYPC, DBP, CDK5RAP2, BET1L, ADAM22, ZCCHC4, KMT2E, NUP214, GOLGA2, S1PR3, PTPN23, HOXA13, NAGLU, MAPK7, SPATA24, ZNF106, RPLP2, LMF2, ACAD8, IGFBPL1, KLF2,
ARSK, ZNF146, ACP1, ABCD2, GGCT, RETREG1, CYP39A1, MEIS2, CUX1, ZNF576, SAT2, C15orf62, STIM1, EMC3, ZSCAN2, KLHL23, AMZ2, POFUT4, ANPEP, SULT2B1, UPF1, TMEM170B, ARHGEF38, ATP10D, TOM1L2,
PEX13, GPR21, BIVM-ERCC5, CCSAP, SEC24C, MYL9, UBAP1, IFT74, PPP1CB, CHST7, HADHA, PGAP4, ZNF7, F3, ATXN10, ATPAF2, HSF4, PGBD5, PHLDB2, ZC3H3, GRN, KANK1, SIGLEC6, NLN, STAT1,
MED31, PSPC1, MAGI2, DMAC2L, TSSK3, BCL2L12, ZNF888, SPINK2, KLHL18, TEX10, SETD3, DGKE, FJX1, CATSPERT, ZBTB8B, RPUSD2, NOCT, DUSP5, SETX, METRN, TLCD3B, KXD1, GALNT3, GIPR, GSS,
AHCYL2, HPS5, NINL, CEBPB, ATP7A, SUGCT, JUP, DNAJB1, SLC9A5, USP30, MAN1A2, SHKBP1, ITGB4, MEIOSIN, MAOB, PCIF1, RNF207, CCL15, PANX1, CDCA7, NXPH2, CCDC134, RSBN1, AP5Z1, GDAP1,
ISL1, MICU3, GRWD1, MAFB, SH3BP1, SLC10A7, TAF9B, ERP44, MMP11, ARL5A, STX1A, KIF13B, GNAL, MANBAL, DLL1, AMN1, POM121, PLEKHH3, SLF2, SBF2, CHRNA5, AGO2, MAST3, ITGB3, ABI2,
PITPNB, TMEM239, ARHGAP32, PDCL3, SLC25A32, COG6, ZFPM1, IDE, SLC25A30, MIB1, MCCD1, UBA52, POLR2J3, LSM1, ANKRD40CL, C1orf116, NQO2, AGAP1, AMFR, ASNS, RPL36A-HNRNPH2, DYNC2I2, TAF1B, DDX42, SVBP,
CLSTN2, CIPC, MAGEF1, L3HYPDH, ST6GALNAC3, SH3TC1, ASB3, SFRP1, ADCK2, METRNL, PGLS, SOHLH1, ZNFX1, DNMBP, MESD, RAB27A, YBX3, UNC13B, MPV17L2, UMODL1, PPP1R15B, ZCCHC2, GAST, MTM1, DARS2,
NAXE, RFX2, TENT4A, TMEM273, PTRH2, TBX18, USF2, GDPD3, ATP1B2, CREBBP, QSOX1, RPL35, NOD2, MOSPD1, RSU1, ZBTB41, PSMB6, LRWD1, RPL31, RBM3, RBM25, PRR19, HYOU1, GLMP, GATD3B,
ATP6V1G1, SMYD5, ANP32E, ARL6IP6, TMEM256, FERMT3, PHKB, RLF, ATP2B1, DNAJC4, ANGPTL4, EID1, TFDP2, RUFY3, DMXL2, FAM114A1, SLC12A9, ZPR1, KRT10-AS1, FAM20B, ICAM2, GADD45A, MAPK11, SRGAP1, RARG,
SLC35A4, FKBP4, YIF1B, TUBA4B, USF3, TBC1D20, DNAJC8, MYBBP1A, FBLN2, ROCK1, DOC2B, TEAD1, HCFC1R1, CAPN15, DTL, NCEH1, INSIG2, HEATR3, SERF2, GMEB2, TTC17, SLC7A1, VPS33A, PHF7, ZNF321P,
UBE2K, MED16, MIDN, FAT1, KICS2, MEGF11, OGFOD3, CMTR1, CRTAP, ZNF593, TNKS, CDK11B, KLF15, NME6, MED28, DGCR6L, EPHA7, LIN7C, SGPP2, ABHD12, SAT1, NUMA1, MRPS27, PARP6, RBM39,
TMEM59, TIMP2, RAB6B, IRX4, CNOT11, TMEM183A, DCLRE1B, CAPN5, OSBPL1A, CRABP1, HSPB9, PEDS1, ABHD15, PWP1, ADGRG6, ZNF14, SEMA5A, IGF1R, CHCHD1, CHERP, ACTB, TRIM69, KIF4B, TSR3, ECE1,
PUM3, TENT5C, FBXO38, GRINA, ACAD9, ANTKMT, VSNL1, NRBP2, SCP2, CCRL2, MAPK1IP1L, ARL2-SNX15, AREG, UBAC1, ING2, RANBP2, ZMYM3, H2BC14, ZNF747, HOXD1, LOC402624, MN1, RCCD1, CCDC126, ISG20L2,
GPATCH4, MTR, RPL12, TK1, CEP250, SIN3A, PLPP1, SHF, OAT, ATP6V1B2, MTHFD1, SMCR8, LYSET, FAM9C, CSPG4, LMTK2, RDX, FARP1, GID4, FAM3A, DNAJA2, YIPF4, CPNE7, INSR, CFAP210,
NLE1, CCNK, PMAIP1, PCSK7, ZNF608, TCEA1, ULK4, VPS13B, TAF1A, MTMR14, COMMD3-BMI1, PNRC1, PDIA3, USP4, RNF139, COL4A3, ASPHD2, ARID2, BAX, PUS3, MAIP1, DCTN5, MOSMO, SLC25A51, CRACDL,
TARBP1, C8orf48, CCDC43, GRB7, SNX11, CRKL, SDR39U1, KCNT1, RBFOX2, CALU, DDX41, LRIG1, TMSB10, PIPOX, ARL6, HNRNPUL2-BSCL2, SEL1L, CDC34, ZCRB1, ERLIN2, UFL1, FAM43B, CLMN, SLC68A1, ZNF558,
TSPYL1, ZNF597, NHSL3, NUP153, DERA, STARD10, SORD, ESX1, PRKCQ, MRPS10, PRRT4, RGS12, ZNF100, STMP1, GHDC, SLC35H1, RASGEF1C, TOP3B, ABCC10, POLH, CKLF-CMTM1, MBOAT1, TMEM115, JAK1, EXOC2,
RAD51C, BCAS2, ZNF449, MAB21L4, CERS6, GMNN, WDR13, SAC3D1, SAPCD2, KIAA1328, GLI4, ZNF441, BRCA1, TRAF6, CDK19, COG2, TGFA, TTC16, UNKL, PABPN1, TOR4A, EXOSC10, CKM, TUBA1C, HOOK3,
CASP8, JOSD1, MIMS2, CBL, PDLIM3, SGO2, AKAP8, CEP76, CYP4X1, TTLL11, AGL, PYURF, COX8A, ITPRIPL2, NLK, CACNG4, PTGES, SEC23B, MRPS31, BRD1, TTI1, MCM8, FCRLA, ABRACL, OTUD6B,
VGF, SECISBP2, CYCS, HMGCS1, GPR101, CLIC2, SGK3, RPP38, DDIT4, SCD, ZNF391, H3C15, RBX1, PDE12, ARL16, ASS1, RMI1, RFX1, CHMP4B, ZNF829, DEPDC1, ADCY9, CRTC2, RWDD1, SNX14,
PPM1L, RAB28, SCN4B, CDC42EP1, USP21, DDX51, RGS14, ATP6V1E1, BNIP1, HDHD2, GPC1, GABRA6, EVA1A, TMEM63B, STMN3, IMMP2L, AKR1D1, TTLL12, ADIPOR1, OTUD3, B4GALT2, DCLK2, ARRDC1, KCTD12, CFAP92,
TM7SF2, PAFAH1B1, ZWILCH, MADD, TMEM179B, GCAT, TVP23A, ZNF136, ZNF70, STK32C, PPIB, BRICD5, ZNF682, SLC66A3, MINK1, POGLUT2, XPNPEP1, GPBP1L1, LDLRAD3, FBXO31, TMEM53, GPR19, POP5, ARMC5, TRIM34,
TUBB2A, KIF1A, EMC1, ANKRD29, ANKRD13A, LGALSL, SGTA, BCL2, PTPRE, ZNF230, TBX6, SLC5A3, RBSN, STBD1, ASIC4, TTC31, MSI2, FAM151B, PTBP2, SCLT1, NTN1, APMAP, H2BC17, EIF4H, TRPC4,
ING4, DDX52, SARS2, PEBP1, AKIP1, NCAN, FLNB, TAOK2, IFITM3, KIF21B, TUFM, PSMD5, LRATD2, C9orf40, PCDH19, ZNF285, DDX46, MARK1, AMDHD1, MIF4GD, SH2D4A, WAPL, RBMS1, CNKSR3, TAS2R14,
MAGOH, GPR160, HSP90B1, GTPBP6, LRRC20, EGLN3, EXOSC4, AIMP2, UBR2, TPPP3, FBXW8, DZANK1, CCT4, SLIRP, ANP32A, RANBP6, EIF1AY, ADSS1, CNST, UQCRB, ENPP5, CENPU, POMGNT2, MRPS23, NXNL2,
POLR1E, CEACAM16, GALM, QNG1, PPARD, PERP, ZNF501, CSTF2, MIS18A, SRP14, NLRP1, PPP2R5E, PTPRR, BIN1, PDE3B, PPM1G, MBD3L1, DKC1, PDCD6IP, CD1D, ACSL4, CLPP, PHYHIPL, UNC5CL, FOXP4,
ZNF329, BIRC3, SRP19, CLIP4, MRPL46, MRPL20, PIGM, TELO2, SANBR, DDX25, SOX7, ZNF513, SLIT1, SPECC1L, POC1B, GLIS1, SNW1, NCR3LG1, ZMAT1, FOXK2, BRCC3, ADPRM, LCORL, CNP, PTTG1IP,
ZBTB12, SPRYD3, TAFA3, PLEKHA6, TRAPPC2, CTBP2, PNPLA7, SOX11, UQCC5, CACUL1, HECTD3, FOXRED1, JMY, ZNF335, ZBTB22, ITGB3BP, MTERF4, PUDP, IMPDH1, DOK1, POLR2A, DOCK5, TMEM208, ZFYVE1, TTF2,
DGAT1, PIK3C3, CEP152, TUFT1, KDF1, RBM6, ZBTB33, STON2, IZUMO4, ICAM1, ANKRD36, NIBAN3, RTTN, SPPL2A, TMEM79, RRS1, CLEC2D, CD320, FAM20C, SNIP1, FGFR1OP2, SHPRH, PUF60, ZFAT, EXOSC2,
DUSP4, FUBP1, KIAA1217, RTN2, GK2, MRPS25, ENGASE, PLK4, RIMS4, RNF157, ZBTB43, HCRTR1, PSMC4, UBE2E2, CCDC138, RNASEH2C, RPL6, KDM3B, NUP50, MARCHF5, SEPHS1, TEAD3, HIP1, TMBIM1, FBXO8,
CCP110, EEIG1, SAMD4A, LPCAT4, MID1IP1, PLEKHA7, SYCP2, PTGES2, CSAG1, ZNF891, P2RX1, MAFK, LMAN2L, GTF2IRD1, PTPN3, KIF5C, CADM4, SYNJ1, GRHL1, GATM, OAS3, WDR77, ZNF175, CXADR, HSD17B2,
ITPRID2, CHST3, SNPH, RCC2, WSB1, HS6ST1, FAAP20, RING1, MSTO1, IZUMO1, EBF3, SLC35B3, PKHD1L1, XKR4, ABCA5, LSM10, UBLCP1, LMNTD2, RDH14, TNIP2, DNAH7, ABCB6, HMGCLL1, CCDC184, NME7,
CCND2, NUS1, IDH3G, MBD6, CHCHD5, PGAM5, GNB1, YJU2, ZSWIM3, CALB2, SUMF2, RNF187, GAA, SDC4, ALDH4A1, PELP1, HPS3, DEXI, SWAP70, KCNMA1, CTCF, PNPO, RAB22A, H2AC25, DIPK1A,
ARF5, PDZD8, ZNF232, GPC4, DGCR2, TRAJ6, NIP7, TRA2B, AVL9, ZMPSTE24, ESF1, CYB561D2, ZNF470, EVI5L, MCEE, LAGE3, ANGEL2, NPHP4, B4GALNT4, SURF6, CFAP298-TCP10L, HASPIN, GRIK1, ADH5, SSBP2,
ANAPC5, CYP2R1, SUSD2, CENPO, SFN, MLEC, STPG4, ADRA2C, STUM, RWDD4, CHURC1-FNTB, MRPS18B, CNKSR1, CEP112, MED30, LUC7L2, SETD1B, WASF1, GFY, TECPR2, LURAP1, CEP120, PRICKLE4, FOXI3, MTF1,
CKS2, FLVCR1, FAM117A, RALGDS, LRPPRC, RNF41, APPBP2, STN1, OLFML2B, TLCD3A, HOMEZ, TFAP2C, TRMT11, ARL4D, TMEM126B, SURF4, DNAJB9, CRYBG1, C8orf58, MEX3A, GALNTL5, NFKBIL1, SNRPB, ASPNAT, NPR2,
PCCA, ZZEF1, ESPN, CARD9, ARL3, CYP24A1, KCNE5, USP28, SDC3, NDFIP2, MACC1, LCE3D, COX5A, CPNE2, TNFAIP2, ELP6, LRRFIP2, CDK18, NEK7, STARD4, RNF224, PAQR5, PRRC2C, PYCR3, CCDC87,
SOD1, KAT6A, OMP, FBXO43, UNC5A, PERCC1, MRPL18, MAP3K9, CRBN, HMCN2, LRP4, CCDC27, LRRN4, UFM1, IFNAR2, TRIM37, PWWP3A, NCK1, UBL5, MAN2B2, ZNF462, ADNP2, PPP1R12B, KRT7, TMEM106A,
SCN5A, MT1H, CORO2A, RPL36A, RPA1, MRM1, SV2C, SLC43A2, QDPR, DSN1, UXT, MST1, TBCE, RTEL1-TNFRSF6B, APRT, C18orf21, CHRD, GPKOW, PGBD2, SCYGR1, SPTLC1, RABIF, EOLA1, HSD11B2, ABCB10,
DENND5B, CC2D1A, ZFAND5, PBRM1, LPCAT2, TLR5, ARFIP1, SEL1L3, BMP2, GLUD1, MLNR, UBE2J2, KDM6A, VASP, DCTN6, PERM1, LIN7B, RET, TIPRL, EFCAB10, KMT2D, C8G, CFAP20, LONRF2, ARL5B,
CLTA, TMEM169, NKX1-2, MAP3K19, PSMC5, COQ7, STRADA, CLSPN, PSMD4, PEX39, NSMF, SMAD7, SMURF1, PARP2, IARS2, NAPG, YTHDC1, RSPH3, SLC6A9, PTCD3, ZNF224, AFP, CES4A, IMMT, THRAP3,
TMEM221, ASAP2, FIBP, TTC9C, ZC3H18, CLBA1, ZNF274, SH3BGR, JPT2, FAM78A, MTCL2, HSPA1L, LZIC, ST14, GADL1, DPM1, SOWAHA, RAB12, MYCBPAP, C12orf43, TYMP, ATG4B, DNAL1, HES7, SLC35D2,
ZNF276, FSIP2, SLC26A11, FCHO1, RHOB, SPG7, EYA2, LAMC2, WDR5, HSPA6, GPR39, B3GNT9, INTS9, GIGYF2, SPCS2, INTS10, FAM111B, GAREM1, HYKK, SNX33, ERLEC1, ZNF287, MRPL43, LHB, PAXX,
TTPA, DHPS, DNAAF2, SERTAD1, SF3B6, IRF2BP1, BDP1, BMP3, SENP3, RTCB, FKBP14, VWCE, APOLD1, LRGUK, SORBS1, NUDCD3, PSMB2, PCNX4, NPPC, ZNF414, CNOT6L, DNA2, WDR5B, CFAP206, ZYX,
CCDC92, SFXN4, CCDC38, NME1, DYNLT4, PFKFB3, MKNK2, NDUFA9, TMPPE, TMEM263, ZFP90, SLC25A42, ATG14, CALCR, ANP32B, BAHD1, NISCH, CCL15-CCL14, SPATA4, FAM156A, AXDND1, TLL1, RDH11, URGCP-MRPS24, TTC39A,
ZNF775, ZIC5, SMG1, CHP1, LAMB3, ZNF331, TMEM107, MAP1A, RPS9, PTRHD1, C21orf91, USP49, OTUD5, CWH43, RPS10, KLHL24, PI4K2B, MCFD2, UFD1, PTPN4, MLLT3, CATSPERG, SMARCD1, CT55, SPACA5,
MIGA1, ZFAND3, KCTD9, TWSG1, ZFP41, EIF2AK2, ZNF461, CDR2L, MCRIP1, SLBP, HUNK, NDE1, SETDB2, SIX3, TXLNA, KCNB2, ZDHHC16, CA11, CASP3, ARHGEF17, SPOCD1, PLCXD3, LYN, TRAPPC8, ZNF839,
ARHGAP10, MBTPS1, TSPYL2, RBFA, ZNF248, CPZ, YME1L1, ZNF787, NNAT, MORN1, PIGW, CDC7, ARFGEF1, RPL5, RNF212, MARCHF10, FBXL12, KAZALD1, TMED8, DUSP13B, ARAF, VAMP4, TRAM1, SLC13A5, IRS2,
PALS1, CKLF, PHACTR4, POU4F1, HS3ST3A1, BLVRB, GOLGA3, ADGRV1, SFPQ, BBX, MYSM1, ZNF860, SAMD13, CHCHD3, ANAPC4, BRD3OS, CARS1, COX7A2L, EFNA1, BBS9, SCUBE1, TMEM43, ZBTB1, PRSS8, TSPAN14,
SFT2D3, WDFY1, H2AZ2, BAZ1B, COQ8A, USP38, PBDC1, ZNF687, FAM131C, HACD2, RBM17, PRKCG, PSMC3IP, CH25H, WASHC5, SHOC1, SRSF10, MRPL27, USP51, RPS6KB2, JRKL, ARC, GRB2, BRD4, RNFT2,
CRIPT, TRABD2B, TEX38, GAS6, TSPAN4, IL15, CANX, CNBP, GFI1B, MOSPD3, CFDP1, ELAVL2, ORMDL1, RHOF, ALK, IKZF4, DIXDC1, BLTP3B, SIK3, ABCA3, MINPP1, CPAMD8, CHCHD6, OGFRL1, CDV3,
FAM229B, NBR1, ARL1, TEAD2, RAD23B, DZIP1, PHTF2, FRMD5, DAB1, TRPM4, MOCOS, STPG1, REEP2, DDX55, JARID2, ZNF587B, LTAP1, POP7, C15orf40, PER3, NAA11, KIAA0930, FBXL8, SMARCAD1, PLEKHA5,
NUTF2, RPP30, CD109, SQSTM1, NMU, KIF1C, ZNF408, ARFRP1, AP1S3, ZNF585B, CLK3, CHAF1B, ASB1, DNAJC2, TMSB15B, WT1, RPGR, UBE2H, TMED1, FHOD3, USP39, PWWP2B, ZNF138, CCDC22, ZNF879,
DCP2, WNT9A, TTL, INF2, SHTN1, TRPV3, CDK1, KCTD21, VTI1A, M6PR, NPR1, C1orf210, FGF19, PLXNB1, ARAP1, RPS21, AGO4, EIF4A3, CLCN2, LRRC8B, ESYT1, NOL10, FBF1, SMAD6, ANKRD52,
YDJC, PSMD8, PRPF19, SH3RF1, KCNB1, RPL23, IGLV1-51, DERL1, ABHD17B, ZNF75D, YWHAE, EMP3, HS6ST3, EZH2, PREX2, EPOR, NSMAF, TP53I11, BSPRY, CRIM1, ANO6, CREG1, ZDHHC13, CYC1, ABCB8,
HAPLN3, EMC9, CAMKMT, PAAT, GBX1, HSPA13, PPRC1, ADAM10, ZCCHC10, GPR153, ZFP62, TFB2M, ZNF101, PANK3, AK7, CREB3L4, CCDC93, SIVA1, OLA1, ZNF768, GDPD5, ACTR3B, GPR158, BRSK2, OSTC,
PRELID3A, THBS4, PROSER3, PTPN21, BBS10, TRAPPC4, GGH, WDR73, PEX11B, NSMCE2, PTK7, SKIL, KBTBD7, POLR3C, NUDT11, RILPL1, SETD5, MICU1, ZNF526, BMPR1B, ZNF319, TRIM16L, SLC12A4, HPS1, TAS2R1,
TROAP, COMTD1, REEP4, CLIC4, PIKFYVE, EVPLL, PLBD2, COX6B1, SLITRK6, FABP5, MIXL1, RNF214, EIF5, FBXW11, POC1A, FKBPL, BOLA3, CYP26B1, ZNF280A, ZNF670, TBCEL, RFNG, CTC1, SEMA7A, BUD31,
CBLN3, AQP5, AIRIM, GOLGA7B, AK3, TLL2, CAMSAP3, GLIPR2, TMTC2, ERCC1, ST20, VDAC3, RAC2, UBR1, TCFL5, BTBD7, OAZ2, RAB3GAP1, ATF1, RAPGEF5, SERINC4, NEDD1, CHTOP, TCEANC2, ENTREP3,
SUCLG1, SFXN2, SUGP2, STAG3, CPNE3, ACAP3, OPN4, TSPAN12, ZBTB5, DCAF11, CENPV, OGFR, IL17RC, ROMO1, COX20, PHB2, SLC10A2, NCAPD2, TUBGCP6, ABHD4, RUBCN, SLC71A1, CEP131, ZC3H12A, DEDD,
GATD1, ANKRD42, COA3, BAG1, RRP1, DCTN2, PRMT7, TNNI3, VCPIP1, KLF10, FOXQ1, ZMYND19, PHF6, SDHD, PEX12, TMIE, CNBD2, ZNF567, NPAS3, USP33, SLC44A3, OAF, RFXAP, LAMP2, ATP13A2,
PMF1, LUZP1, IFRD1, SSBP4, RFC2, ADAM23, WWC2, HDAC3, FBH1, SORT1, UPF2, EGLN2, MRPL50, FBXL16, EPB41L4A, MSL1, SLITRK5, THEM6, TBC1D23, ZFAND2A, PEBP4, BTBD8, CFAP91, AKAP7, TTC21A,
HMG20B, WNK3, ACADM, TBC1D9, MEGF8, IRX2, TRIP10, ADAM15, PTP4A2, SUMO1, TP73, VPS37D, WDR43, PHF3, HAX1, ASNSD1, PNO1, RBM28, DDX11, CD74, NANOS1, CEP295, H1-3, RPL38, RAB9A,
COXFA4L2, BRI3, WDR44, ZNF835, CHD6, MEX3B, EEF2K, GEM, PRR12, RGCC, KCTD15, IQCC, TLDC2, PSTPIP2, ZNF784, PRSS22, USP3, LYPD3, TPGS2, U2AF1L4, LRFN4, SEMA6C, CDC42BPG, RPL26, SERPINE1,
XAGE3, NFATC2IP, GGT7, IMPACT, PDZD4, DHTKD1, SP1, SLC25A38, IL5RA, CCDC107, ZNF512, SH3GL2, GAB2, DEK, FAM149B1, INTU, ATP6V0C, TRIM44, C19orf38, INO80, LRIF1, NGLY1, UEVLD, SNAPC5, CCNL1,
PBX4, TTI2, MED4, NRSN1, CPTP, FCHO2, PAQR4, AK4, ZNF584, MAP2, APBB2, IFI16, MED27, IER2, MAML1, CEP63, SNRPA1, PITPNM2, BLOC1S2, PNPLA4, SNX1, NECTIN4, UQCRH, DNAJC27, HAUS6,
SCAMP2, PJVK, DGAT2L6, RELT, PLEKHF2, SWI5, SNAI1, HAUS1, NEFL, PPM1B, FGFR1, TADA1, SCARA3, ERO1A, OSBPL8, NSMCE1, PLEKHM1, TGIF2-RAB5IF, GTSE1, UBN1, PTAR1, RPL34, TEX15, SERAC1, ARMCX5,
ZNF45, LRRC36, VPS18, YWHAQ, PRPF38B, TMEM72, AMIGO1, MAN2C1, ZNF334, MAJIN, QPCTL, KLF11, DOCK9, NSMCE4A, POLR3GL, HPCAL1, ZNF785, ADGRA3, ZNF480, PIGP, COXFA4, MITD1, SOCS5, RPRD1A, GALNT7,
KCNK13, TAF10, MGAT5B, UROS, SLC25A15, CELF1, SLC11A2, KGD4, TAF7, LDHC, NCCRP1, UCHL5, RAB5B, KNOP1, NPC1, RBFOX1, WTIP, FAM120B, PRMT2IP, MTMR10, GNL3L, HAUS4, NF2, GXYLT2, TPT1,
PPP4R3B, GNPDA2, MDGA1, ZNF165, CDK4, KCNC1, PSEN1, SLC25A28, IDH2, TMEM185B, RYR2, BIN3, FUZ, STIMATE-MUSTN1, VTN, PDCD1LG2, ANKRD16, PEX11G, NCBP2, UAP1L1, TCF7L1, ENC1, KANK4, NUCB2, ECHDC2,
ASB9, ECPAS, NDUFAF7, DEF6, SRFBP1, NOP56, BEX1, SOX30, RTN3, EML6, MND1, WIPF2, UBR7, CENPE, DNAJC22, BAMBI, POGLUT1, MYOCD, WNT7A, CSRP2, MDH1, ADAMTS20, TOMM70, DHRS12, SCUBE2,
NPRL2, ATP8B4, CACNB1, ACOX3, C22orf39, CIAO2A, PDGFA, DNAH6, RHPN2, H2AX, CENPA, DCXR, DAO, ANKRD6, BABAM1, WDR70, ANAPC7, SNX10, ZNF644, METTL1, CRYBG3, ST3GAL2, KCNK15, XPNPEP3, CTHRC1,
TDRD7, PRDM10, GOLPH3L, CCDC121, ARFGEF3, KLF3, NOG, NEURL3, ZNF497, LRRC75B, ARMC8, RPL18A, CEL, BCAM, GTSF1L, USP40, ZNF337, C10orf71, CYGB, ANKRD13C, FLYWCH2, TMEM134, DEPDC4, RPL7A, RPAP3,
TAF9, CHI3L2, ALDH1B1, PHIP, CDC37L1, SMPD1, MSX1, PLRG1, CR1L, IL6R, MSX2, LMBRD2, HEXD, ZNF410, DAD1, SYCN, ADAMTS6, MTCH1, TOMM22, PIBF1, DCAF7, CERT1, MMD, LMBR1, PPP1R2,
SUN2, ZNF84, FOXG1, LCOR, ITGAX, LLGL1, KLHDC8B, ZNF527, HOOK2, PRKRIP1, HDAC7, EMC6, PLEKHB2, HBQ1, ZNF700, NUDT18, CRIPAK, KMT5A, THOP1, BKGD, TMX1, CCNA1, CXXC5, PLAAT1, SRPK1,
ARFIP2, ZNF384, ITPKA, CLN6, CORO7, TIGD4, LY6K, PIGBOS1, SACK1D, ASB16, BUD13, VAMP2, FBRSL1, PFKL, GPBAR1, AP3M2, PHPT1, IGKV3-20, PCSK1N, MIGA2, SGSM3, ATOH1, UBFD1, SLC2A8, ATF7IP,
BAZ2A, USP48, SLC4A3, TMTC4, ESRP1, EOLA2, TAGLN2, AMT, SUSD4, CEBPZOS, RFX7, MGME1, HSP90AA1, SYT10, MTHFD2, TMEM258, EP400, CENPQ, EPGN, MBD4, FAM111A, SEPTIN5, POLL, BRCA2, CHMP5,
FAM168A, PDE5A, ZNF706, ZDHHC4, SCARB2, SLC38A3, TXNRD2, POU2F1, EIF2B4, UTP25, ELAC2, VAPA, CHKB-CPT1B, SPAG16, TBC1D5, ARAP2, ZNF215, GLB1L2, LRP1, LPIN3, TWF1, USP31, MFAP3, BICD1, NMNAT3,
SIN3B, KCNQ4, LRP6, H1-5, MFNG, EVL, SAR1A, FKBP8, CDKL3, CAPS2, MBD1, ZAR1, PSCA, PIP5KL1, PSD, LRRC23, CHCHD4, RNFT1, FBXL18, NCOR1, L3MBTL2, GIT2, ZNF181, EIF6, KLF6,
VDAC2, PSMG4, MRPS21, ZNF195, LRP12, DOT1L, CYB5R1, ARHGAP44, LNX1, ZNF823, TSC22D2, RPAIN, PPM1H, STARD9, TECPR1, ZNF354B, NDUFS7, ANKAR, AAMP, PARP3, CEP170, GRSF1, RDM1, KCNK1, CBX4,
HMGCS2

Transcription factor: NFE2L1 (NFE2 like bZIP transcription factor 1)
